Organism: Homo sapiens
Source: Enrichr library Rummagene signatures
Set type: gene sets mined from supplementary tables of open-access papers
Resource: https://rummagene.com/

Labelled down (1275):
A1BG, A2M, AADAT, AARSD1, ABCA6, ABCA9, ABCC9, ABCD2, ABCG2, ABLIM3, ABRA, ACAN, ACAP1, ACKR4, ACMSD, ACSBG1, ACSBG2, ACSL6, ACSM1, ACSM5, ACTA2, ACTG2, ACVRL1, ADAD2, ADAM12,
ADAM19, ADAM23, ADAMTS10, ADAMTS12, ADAMTS17, ADAMTS2, ADAMTS4, ADAMTS6, ADAMTSL1, ADAMTSL2, ADCY4, ADGRA2, ADGRF5, ADGRL4, ADH1A, ADH1B, ADH1C, ADRA2A, ADRB3, AEBP1, AFAP1L1, AFF3, AGAP1, AGAP2, AGRP,
AGTR1, AIM2, AKAP7, AKAP9, ALDH1L2, ALPK2, AMHR2, AMPD1, AMPH, ANGPT2, ANGPT4, ANGPTL3, ANKAR, ANKHD1, ANKHD1-EIF4EBP3, ANKRD12, ANKRD26, ANKRD34A, ANKRD35, ANKRD44, ANO4, ANTXR1, ANTXR2, AOC3, APBB2,
APCDD1, APELA, APLNR, APOBEC2, APOD, APOL6, ARHGAP15, ARHGAP18, ARHGAP28, ARHGAP31, ARHGAP6, ARHGEF10, ARHGEF15, ARHGEF6, ARL13A, ARL15, ARL9, ARMCX5-GPRASP2, ART4, ARX, ASIP, ASPA, ASPN, ATP1B2, ATP2A3,
ATP2B3, ATP6V0D2, ATP8B4, ATRX, AVPR1A, AXL, B3GAT2, B3GNT9, BAG2, BARX1, BATF3, BBS1, BCAN, BCL11B, BCL2, BCL6B, BEGAIN, BGLAP, BGN, BHLHE22, BICC1, BLK, BMP6, BMP8A, BMP8B,
BMX, BOC, BOLL, BORCS7, BRD10, BRS3, BTBD18, C1QL4, C1QTNF1, C1QTNF3, C1QTNF4, C1QTNF6, C1QTNF7, C2CD4B, C6, C7, CA3, CA5B, CABP1, CACNA1C, CACNA1G, CACNA2D1, CACNB2, CACNB4, CADPS2,
CAGE1, CALCRL, CALD1, CALHM5, CAPN11, CAPN3, CASD1, CATSPER2, CBLN4, CC2D2B, CCDC116, CCDC160, CCDC169-SOHLH2, CCDC18, CCDC180, CCDC194, CCDC196, CCDC200, CCDC39, CCDC7, CCL11, CCL13, CCL19, CCL2, CCL21,
CCL8, CCM2L, CCN4, CCND2, CCPG1, CCR2, CCR7, CD209, CD27, CD274, CD302, CD34, CD36, CD37, CD38, CD3G, CD79A, CD79B, CD93, CDH11, CDH13, CDH5, CDHR1, CDHR5, CDK15,
CDKL1, CDRT4, CDSN, CDX1, CEP295NL, CERKL, CES1, CES1P1, CHGB, CHN1, CHRD, CHRDL2, CHRFAM7A, CHRM5, CHRNA6, CHRNA7, CHSY3, CILP, CILP2, CKLF, CLDN11, CLDN14, CLDN18, CLDN20, CLDN5,
CLEC14A, CLEC1A, CLEC1B, CLEC2D, CLEC2L, CLEC3B, CLEC7A, CLMP, CLNK, CLPS, CMTM2, CNRIP1, CNTN1, CNTNAP2, COL10A1, COL11A1, COL13A1, COL14A1, COL15A1, COL16A1, COL1A1, COL1A2, COL24A1, COL3A1, COL4A1,
COL5A1, COL5A2, COL5A3, COL6A1, COL6A2, COL6A3, COL6A6, COL8A1, COL8A2, COLEC11, COLEC12, COLQ, COMP, CORIN, CORT, COX4I2, COX7A1, COXFA4L2, CPA3, CPED1, CPNE5, CPNE8, CPZ, CREB3L1, CRISPLD2,
CRMP1, CRYGN, CTSK, CXCL14, CXCR4, CYGB, CYP46A1, CYSLTR2, DACT1, DACT3, DCHS1, DCLK3, DCN, DDR2, DET1, DGKI, DHH, DIO2, DIPK1A, DIPK2B, DISC1, DKK2, DLC1, DLK1, DLK2,
DLL4, DLX5, DMP1, DNAH11, DNAJB7, DOCK10, DOK3, DOK6, DPF3, DPT, DPY19L2, DPY19L2P1, DPY19L2P2, DPYSL4, DRP2, DSE, DUXB, DYNLT2, DYNLT5, EBF1, EBF2, EBF3, ECM1, ECM2, ECSCR,
EDDM13, EDIL3, EDNRA, EDNRB, EEF1E1, EEF2KMT, EFCAB10, EFCAB3, EFCC1, EGFLAM, ELAVL4, ELMO1, ELN, EMCN, EMILIN1, EN1, ENG, ENOX1, ENPEP, ENPP1, ENPP6, ENTPD1, ENTPD3, EOGT, EOMES,
EPB41L2, EPHA3, EPHA5, EPO, EPYC, ERG, ERICH3, ERICH6B, ERMN, ESAM, ESM1, ESR2, ETV1, EVI2A, EVI2B, EXOC3L1, EXOC3L2, EXPH5, F13A1, F2RL2, FABP4, FAIM2, FAM110D, FAM124B, FAM13C,
FAM162B, FAM180A, FAM186A, FAM241A, FAM78A, FAM86B1, FAM86B2, FAM8A1, FAP, FAT4, FBN1, FCGR2A, FCRL2, FCRL3, FCRL5, FCRLA, FEZ1, FGF10, FGF2, FHL3, FHL5, FIBCD1, FIBIN, FILIP1L, FKBP14,
FKBP7, FLI1, FLT1, FLT3LG, FLT4, FMO1, FMO3, FN1, FNDC1, FNDC5, FOXC2, FOXF1, FOXF2, FOXL1, FOXL2, FOXP1, FOXP3, FPGT-TNNI3K, FRMD4A, FRMD6, FRRS1L, FYB1, FZD4, GABRD, GAD1,
GAL3ST4, GALNT16, GALNT5, GAPT, GARIN1A, GASK1B, GATA4, GATM, GBP4, GBP7, GDF3, GDNF, GET1, GGT5, GHRL, GIMAP1, GIMAP4, GIMAP5, GIMAP6, GIMAP7, GIMAP8, GIPC3, GJA1, GLI1, GLI3,
GLIPR1, GLIS3, GLMN, GLRA2, GLRX, GLT8D2, GNA14, GNB4, GNG11, GNG2, GNRHR, GPR155, GPR171, GPR174, GPR18, GPR34, GPR4, GPR65, GPR68, GPR82, GPR85, GPR88, GPRASP1, GPRASP2, GPRIN3,
GRAP, GRAPL, GREB1L, GREM1, GREM2, GRIK1, GRIP2, GRK5, GRM8, GSTM1, GSTM5, GUCY1A1, GXYLT2, GYPC, HAAO, HAPLN1, HAS2, HBA1, HBA2, HBB, HBD, HDAC8, HDC, HECTD2, HECW2,
HELLS, HEPH, HEYL, HGF, HHIP, HIC1, HIGD1B, HLF, HLX, HMCN1, HNMT, HOPX, HOXA11, HOXC8, HOXD10, HPGD, HPGDS, HRC, HS3ST3B1, HSD11B1, HSPA12B, HTRA1, HTRA3, HVCN1, HYCC1,
ID3, IFFO1, IFI44, IFI44L, IGDCC4, IGFBP5, IGFBP7, IGFL2, IGFL3, IGFL4, IGIP, IGLL1, IGLL5, IGSF21, IGSF6, IHO1, IKZF3, IL12RB2, IL16, IL17B, IL21R, IL22RA2, IL33, IL3RA, INHBA,
INKA1, INKA2, INPP5D, INSR, INSRR, INSYN2A, IPCEF1, IRAG1, IRAK3, IRF4, IRX2, ISL2, ISLR, ISM1, ITGA1, ITGA10, ITGA11, ITGA4, ITGA8, ITIH3, ITIH4, ITM2A, ITPR1, JAK2, JAKMIP1,
JAM2, JAM3, JCAD, JCHAIN, JPH4, KANTR, KCNA5, KCNC3, KCNE4, KCNIP2, KCNJ2, KCNJ8, KCNMB1, KCNRG, KIAA1210, KIAA1755, KIF19, KIF26B, KIR2DL1, KIR2DL2, KIR2DL3, KIR2DL4, KIR2DL5A, KIR2DL5B, KIR2DP1,
KIR2DS1, KIR2DS2, KIR2DS3, KIR2DS4, KIR2DS5, KIR3DL1, KIR3DL2, KIR3DL3, KIR3DP1, KIR3DS1, KITLG, KLF8, KLHDC1, LAMA2, LAMA4, LAMB1, LAMP5, LAT, LAT2, LAX1, LBP, LCAT, LCP2, LDB2, LDHAL6A,
LDHAL6B, LDLRAD2, LDLRAD4, LENEP, LEPR, LHFPL3, LHFPL6, LHX6, LHX9, LIPI, LIX1L, LMO2, LOXHD1, LOXL2, LPAR4, LPAR6, LRCH2, LRCOL1, LRFN5, LRP1, LRRC15, LRRC17, LRRC19, LRRC58, LRRC66,
LRRC8C, LRRK2, LRRN3, LRRN4CL, LRRTM2, LRTM3, LTBP2, LUM, LXN, LY96, LYG2, LZTS1, MADCAM1, MAP1A, MAP3K20, MAPK10, MARCHF1, MARCKS, MAST4, MATR3, MCC, MDFI, MEF2C, MEGF10, MEI1,
MEIS3, MEIS3P1, MEIS3P2, MEOX2, MFAP4, MGARP, MGP, MICU3, MINAR1, MLANA, MLKL, MMP11, MMP13, MMP16, MMP19, MMP2, MMRN1, MNDA, MOV10L1, MOXD1, MPP4, MPZ, MRAP, MRC2, MRO,
MROH2B, MROH9, MS4A1, MS4A14, MS4A2, MS4A4A, MS4A4E, MS4A7, MSANTD2, MSC, MSH5, MSRB3, MSS51, MSX1, MTTP, MUC6, MYCT1, MYH11, MYH13, MYOCD, MYOZ3, MZB1, NAIP, NALF1, NANOG,
NANOGP1, NANOGP8, NAV3, NDNF, NDP, NDUFA7, NEDD4, NETO1, NEXN, NFASC, NFIA, NHS, NHSL2, NID1, NID2, NKAPL, NKD1, NKD2, NKX3-2, NLGN3, NLRC3, NLRP1, NME8, NMUR2, NOSTRIN,
NOTCH4, NPAS3, NPHP3, NPPA, NPR3, NPTX1, NR5A2, NRGN, NRK, NRXN2, NT5E, NTM, NTNG2, NTRK2, NTSR1, NUDT10, NUDT11, NUGGC, NUTM2A, NUTM2B, NUTM2D, NUTM2E, NUTM2F, NUTM2G, OAF,
OAS2, OCM, OCM2, OLFML1, OLFML2B, OLFML3, OMD, OMG, OPCML, OR10A2, OR10A5, OR2A1, OR2A42, OR2AT4, OR2V2, OR51E1, OR51E2, OR52N4, OR7C1, OR7C2, P2RX1, P2RY13, P2RY14, P4HA3, PABPC5,
PALD1, PALLD, PAMR1, PAPPA2, PAPSS2, PAQR8, PARD6G, PATE4, PAX5, PCDH12, PCDH17, PCDH18, PCDHB4, PCED1B, PCOLCE, PCSK6, PCYT1B, PDC, PDCD1LG2, PDE10A, PDE1B, PDE1C, PDE2A, PDE5A, PDE6C,
PDE8B, PDGFD, PDGFRA, PDGFRB, PDGFRL, PDLIM3, PDZRN3, PEAR1, PECAM1, PEG3, PGAP1, PGM5, PHF21B, PI15, PID1, PIK3R6, PKD1L3, PKD2, PKD2L2, PKDREJ, PKNOX2, PLA1A, PLA2G1B, PLA2G5, PLA2R1,
PLAGL1, PLD5, PLEKHH2, PLG, PLIN1, PLIN4, PLN, PLPP1, PLPP4, PLPP7, PLPPR4, PLVAP, PLXDC1, PLXNA4, PLXNC1, PMP22, PNMA5, POLR2J, POLR2J2, POLR2J3, POMC, POSTN, POU2AF1, POU2F2, POU5F2,
PPARG, PPEF1, PPFIA2, PPM1K, PPP1R12B, PPP1R3E, PRB1, PRB2, PRB3, PRB4, PRDM1, PRDM16, PRDM6, PRDM7, PRDM8, PRDM9, PRELP, PRH1, PRH2, PRICKLE2, PRKACB, PRKG1, PRND, PROX1, PROX2,
PRPH, PRPH2, PRR16, PRRT1, PRRT2, PRRX1, PRSS35, PRSS37, PRSS48, PSD3, PSMA1, PTCH2, PTGDR, PTGES3L-AARSD1, PTGIR, PTHLH, PTPN5, PTPRB, PTPRD, PYGO1, PYHIN1, PZP, QKI, RAD51AP2, RAMP2,
RAMP3, RANBP3L, RAPGEF4, RAPGEF6, RASA3, RASA4, RASA4B, RASGRF2, RASGRP3, RASL11B, RASSF2, RBM24, RBM27, RBMS3, RBP7, RCN3, RCSD1, RCVRN, RDH16, RECK, RFLNB, RFTN2, RFX8, RGS13, RGS17,
RGS18, RGS5, RHCE, RHD, RHOBTB3, RHOJ, RHOXF1, RNFT1, ROBO4, ROR2, RORA, ROS1, RPL36A, RPS10, RTL1, RTL9, RUNDC3B, RUNX2, RWDD3, S100G, S1PR1, SAMD14, SAMD9L, SARNP, SCARF1,
SCARF2, SCG2, SCIN, SCLY, SCN3A, SCN4A, SCN7A, SCRG1, SCT, SCUBE1, SCUBE2, SELE, SELP, SEMA6B, SEPTIN4, SEPTIN5, SEPTIN6, SERPINB9, SERPIND1, SERPINE2, SERPINF1, SERTM2, SFMBT2, SFRP2, SFRP4,
SGCA, SGCB, SGCD, SGIP1, SGPP1, SH2D3C, SH3BGRL, SH3RF3, SHANK3, SHF, SHISA2, SHISA6, SHISAL2A, SHOC1, SIGLEC14, SIGLEC5, SIT1, SKOR1, SLAMF6, SLC13A4, SLC16A10, SLC16A14, SLC16A2, SLC16A4, SLC18A3,
SLC1A2, SLC23A1, SLC25A32, SLC30A4, SLC30A7, SLC35B4, SLC35D3, SLC35G3, SLC35G4, SLC35G5, SLC35G6, SLC38A11, SLC38A6, SLC3A1, SLC43A1, SLC47A1, SLC47A2, SLC4A4, SLC4A7, SLC5A9, SLC6A1, SLC6A16, SLC7A8, SLC9B2, SLCO2A1,
SLCO5A1, SLFN11, SLFN12, SLFN12L, SLFN13, SMAD9, SMOC2, SMTN, SMTNL1, SNAI2, SNAP25, SNTB2, SNURF, SOBP, SOCS2, SOHLH2, SORBS2, SOX10, SOX7, SP140, SP140L, SPARC, SPARCL1, SPATA1, SPATA18,
SPATA9, SPDYA, SPDYE4, SPIB, SPICE1, SPN, SPON2, SRL, SRPX, SRPX2, SSC5D, SSTR2, ST3GAL3, ST6GALNAC3, ST6GALNAC6, ST8SIA1, STAB2, STAMBPL1, STAP1, STAR, STARD13, STARD8, STARD9, STEAP2, STON1,
STON1-GTF2A1L, STRADA, STRIP2, STXBP5L, SUCNR1, SUGCT, SULT1A1, SULT1A2, SULT1A3, SULT1A4, SUPT4H1, SYCP2L, SYCP3, SYN3, SYNE1, SYNE3, SYNPO2, SYNPO2L, SYPL2, SYT15, SYT15B, SYT6, TAC3, TAC4, TACR1,
TAFA5, TAL1, TAS2R10, TAS2R19, TAS2R20, TAS2R30, TAS2R31, TAS2R33, TAS2R36, TAS2R4, TAS2R43, TAS2R45, TAS2R46, TAS2R50, TASL, TBC1D32, TBC1D4, TBX1, TBX15, TBX2, TBXA2R, TCEAL7, TCF21, TCF4, TDO2,
TDRD1, TDRD6, TEK, TEN1, TENM2, TESPA1, TEX12, TFPI, TGFB1I1, TGFB3, THBS2, THSD1, THSD7A, THSD7B, THY1, TIE1, TIMP3, TIRAP, TLR4, TMED7, TMED7-TICAM2, TMEM119, TMEM132E, TMEM150C, TMEM156,
TMEM158, TMEM200A, TMEM200C, TMEM204, TMEM215, TMEM229B, TMEM233, TMEM252, TMEM26, TMEM273, TMOD2, TNFRSF13C, TNFRSF17, TNFRSF4, TNFSF12, TNFSF12-TNFSF13, TNFSF13B, TNFSF14, TNN, TNNI3K, TNRC6C, TPH1, TPSAB1, TPSB2, TRABD2B,
TRANK1, TRARG1, TREH, TRIM7, TRIM75, TRPA1, TRPC3, TRPC4, TRPC6, TSHR, TSHZ2, TSHZ3, TSKS, TSPAN11, TSPAN5, TSPAN8, TSPYL1, TSPYL6, TSSK3, TTN, TUBA3C, TUBA3D, TUBA8, TWIST1, TXK,
TXLNB, UBAP1L, UBE2QL1, UNC80, USHBP1, VASH1, VASH2, VCAN, VIM, VIP, VIT, VSNL1, VSTM4, VWF, WDR86, WEE2, WFDC1, WIPF1, WIPF3, WNK3, WNT2, WNT2B, WNT5A, XAF1, XYLT1,
YPEL4, ZBTB20, ZBTB32, ZC3H11A, ZC3H11B, ZC3H12B, ZC3H12D, ZC3H6, ZCCHC24, ZCWPW2, ZEB1, ZEB2, ZFPM2, ZNF280C, ZNF280D, ZNF366, ZNF410, ZNF469, ZNF471, ZNF670, ZNF703, ZNF791, ZNF8, ZNF878, ZNF880

Set: PMC8637562-MOL2-15-3578-s003.xlsx-Sheet1-Supplementary Table 3 Down-regulated Genes In Ascites-Derived Spheroids Compared With Tumor Tissue
Study: PMC8637562
